Structure: ABalappaapp
Species: Caenorhabditis elegans
Database: Alliance of Genome Resources curated wild-type expression
Description: embryonic cell
Identifier: WBbt:0005963
Parent terms: is a apoptotic cell; is a embryonic cell

Genes expressed here (4):
- egl-1 (Programmed cell death activator egl-1): (Nematoda Life Stage, in situ reporter) PMID:25790851
- egl-18 (Putative transcription factor egl-18): (Nematoda Life Stage, in situ reporter) PMID:11532911
- elt-6 (Transcription factor elt-6): (Nematoda Life Stage, in situ reporter) PMID:11532911
- unc-3 (Transcription factor unc-3): (1.5-fold embryo Ce, in situ reporter) PMID:25790851; (comma embryo Ce, in situ reporter) PMID:25790851
